Organism: Homo sapiens
Source: Harmonizome
curated annotations of genes with biological processes

thiamine-containing compound biosynthetic process: TPK1
renal capsule specification: FOXD1
  The regionalization process in which the identity of the renal capsule is specified. Identity is considered to be the aggregate of characteristics by which a structure is recognized. (Gene Ontology, GO_0072130)
interleukin-34-mediated signaling pathway: IL34
mast cell activation: CHGA, FCGR2B, MRGPRX2, S100A12
  The change in morphology and behavior of a mast cell resulting from exposure to a cytokine, chemokine, soluble factor, or to (at least in mammals) an antigen which the mast cell has specifically bound via IgE bound to Fc-epsilonRI receptors. (Gene Ontology, GO_0045576)
metanephric glomerular capillary formation: PDGFRA, PDGFRB, TCF21
  The process that gives rise to a metanephric glomerular capillary. This process pertains to the initial formation of a structure from unspecified parts. (Gene Ontology, GO_0072277)
regulation of hair follicle cell proliferation: FGF10
  Any process that modulates the frequency, rate or extent of hair follicle cell proliferation. (Gene Ontology, GO_0071336)
arginine biosynthetic process via ornithine: ASL, OTC
  The chemical reactions and pathways resulting in the formation of arginine (2-amino-5-guanidinopentanoic acid) via the intermediate compound ornithine. (Gene Ontology, GO_0042450)
regulation of cardiac muscle tissue growth: BMPR1A, RUNX1, TGFBR1
  Any process that modulates the frequency, rate or extent of cardiac muscle growth. (Gene Ontology, GO_0055021)
cannabinoid biosynthetic process: ALOX15B
argininosuccinate metabolic process: ASS1
  The chemical reactions and pathways involving argininosuccinate, 2-(N(omega)-arginino)succinate, an intermediate in the ornithine-urea cycle, where it is synthesized from citrulline and aspartate. (Gene Ontology, GO_0000053)
allantoin metabolic process: NT5C1A, NT5C2, PPY, XDH
  The chemical reactions and pathways involving allantoin, (2,5-dioxo-4-imidazolidinyl)urea, an intermediate or end product of purine catabolism. (Gene Ontology, GO_0000255)
T-helper 1 cell activation: CEBPB, HMGB1
regulation of muscle hypertrophy: LMCD1
  Any process that modulates the frequency, rate or extent of muscle hypertrophy. (Gene Ontology, GO_0014743)
primary amino compound biosynthetic process: AGMAT, AZIN2, DDC, TPH1
  The chemical reactions and pathways resulting in the formation of primary amino compound. (Gene Ontology, GO_1901162)
neuroinflammatory response: ADCY1, ADCY8, IFNG, IL4, ITGB1
positive regulation of melanocyte differentiation: ZEB2
  Any process that activates or increases the frequency, rate or extent of melanocyte differentiation. (Gene Ontology, GO_0045636)
detection of external biotic stimulus: C4B, CLEC7A, LBP, TLR9
  The series of events in which an external biotic stimulus is detected and converted into a molecular signal. An external biotic stimulus is defined as one caused or produced by a living organism other than the one being stimulated. (Gene Ontology, GO_0098581)
glutathione catabolic process: CHAC1, CHAC2, DPEP1, GGT1, GGT5, GGT7
  The chemical reactions and pathways resulting in the breakdown of glutathione, the tripeptide glutamylcysteinylglycine, which acts as a coenzyme for some enzymes and as an antioxidant in the protection of sulfhydryl groups in enzymes and other proteins. (Gene Ontology, GO_0006751)
B cell lineage commitment: SLAMF8, TCF7L1
  The process in which a lymphoid progenitor cell becomes committed to become any type of B cell. (Gene Ontology, GO_0002326)
ERBB4-ERBB4 signaling pathway: BTC, ERBB4, EREG, NRG1
response to camptothecin: BLM, RAD51, SPIDR
  Any process that results in a change in state or activity of a cell or an organism (in terms of movement, secretion, enzyme production, gene expression, etc.) as a result of a camptothecin stimulus. (Gene Ontology, GO_1901563)
fibroblast apoptotic process: MYC
  Any apoptotic process in a fibroblast, a connective tissue cell which secretes an extracellular matrix rich in collagen and other macromolecules. (Gene Ontology, GO_0044346)
dTMP metabolic process: DCTD, DUT, TYMS
  The chemical reactions and pathways involving dTMP, deoxyribosylthymine monophosphate (2'-deoxyribosylthymine 5'-phosphate). (Gene Ontology, GO_0046073)
cellular response to cGMP: HCN2, HCN4, PDE2A, PDE3A, RAPGEF2
  Any process that results in a change in state or activity of a cell (in terms of movement, secretion, enzyme production, gene expression, etc.) as a result of a cGMP (cyclic GMP, guanosine 3',5'-cyclophosphate) stimulus. (Gene Ontology, GO_0071321)
2'-deoxyribonucleotide metabolic process: RRM1, RRM2, RRM2B
  The chemical reactions and pathways involving a 2'-deoxyribonucleotide, a compound consisting of 2'-deoxyribonucleoside (a base linked to a 2'-deoxyribose sugar) esterified with a phosphate group at either the 3' or 5'-hydroxyl group of the sugar. (Gene Ontology, GO_0009394)
determination of liver left/right asymmetry: CCDC39, CCDC40, DNAAF1, NPHP3, PRKD2, ZIC3
  Determination of the asymmetric location of the liver with respect to the left and right halves of the organism. (Gene Ontology, GO_0071910)
apoptotic process involved in luteolysis: ROBO2, SLIT2, SLIT3
  The apoptotic process that contributes to luteolysis. (Gene Ontology, GO_0061364)
lauric acid metabolic process: CYP4A11, CYP4A22, CYP4Z1
Purkinje myocyte action potential: SCN1B, SCN5A, TRPM4
ubiquitin-dependent endocytosis: IL10RA, LRSAM1, NEURL1B, NEURL3
  Endocytosis of a protein that requires the substrate to be modified by ubiquitination. Several plasma membrane proteins, including cell surface permeases and some receptors, are targeted for internalization by endocytosis, and are thereafter delivered to the vacuole or lysosome, where they are degraded. (Gene Ontology, GO_0070086)

Collection: GO Biological Process Annotations 2025
